# nuclear DNA replication (GO:0033260)

Organism: Mus musculus
Source: miEAA, GO Annotations indirect mature

microRNAs (20):
- mmu-let-7b-5p
- mmu-miR-292a-5p
- mmu-miR-709
- mmu-miR-1946b
- mmu-miR-1199-5p
- mmu-miR-298-5p
- mmu-miR-125a-3p
- mmu-miR-3079-5p
- mmu-miR-759
- mmu-miR-3089-5p
- mmu-miR-546
- mmu-miR-665-3p
- mmu-miR-3082-5p
- mmu-miR-5135
- mmu-miR-706
- mmu-miR-804
- mmu-miR-290a-5p
- mmu-miR-139-5p
- mmu-miR-1946a
- mmu-miR-1195
